Organism: Homo sapiens
Source: KEA3, PIPs library
Content: binding partners predicted by PIPs

Interacting proteins (34):
- ABCA13 (ATP binding cassette subfamily A member 13)
- ABCA2 (ATP binding cassette subfamily A member 2)
- ABCA4 (ATP binding cassette subfamily A member 4)
- ADD1 (adducin 1)
- AQP1 (aquaporin 1 (Colton blood group))
- BTF3 (basic transcription factor 3)
- BTF3P11 (basic transcription factor 3 pseudogene 11)
- BTF3P13 (basic transcription factor 3 pseudogene 13)
- CACNG3 (calcium voltage-gated channel auxiliary subunit gamma 3)
- CACNG4 (calcium voltage-gated channel auxiliary subunit gamma 4)
- CACNG7 (calcium voltage-gated channel auxiliary subunit gamma 7)
- CACNG8 (calcium voltage-gated channel auxiliary subunit gamma 8)
- CDK17 (cyclin dependent kinase 17)
- CETN2 (centrin 2)
- GRIA2 (glutamate ionotropic receptor AMPA type subunit 2)
- GSK3A (glycogen synthase kinase 3 alpha)
- HAND1 (heart and neural crest derivatives expressed 1)
- ITPKA (inositol-trisphosphate 3-kinase A)
- NMT2 (N-myristoyltransferase 2)
- PDCL (phosducin like)
- PDE4A (phosphodiesterase 4A)
- PHKA2 (phosphorylase kinase regulatory subunit alpha 2)
- PSMA4 (proteasome 20S subunit alpha 4)
- PSMA6 (proteasome 20S subunit alpha 6)
- PSMA7 (proteasome 20S subunit alpha 7)
- RAF1 (Raf-1 proto-oncogene, serine/threonine kinase)
- RAP1B (RAP1B, member of RAS oncogene family)
- RAP2A (RAP2A, member of RAS oncogene family)
- RELB (RELB proto-oncogene, NF-kB subunit)
- REM1 (RRAD and GEM like GTPase 1)
- RRAS (RAS related)
- RYR2 (ryanodine receptor 2)
- STMN1 (stathmin 1)
- SYN3 (synapsin III)

Kinase: PRKACB (protein kinase cAMP-activated catalytic subunit beta)
